hsa-miR-4728-5p
Homo sapiens, Harmonizome dataset TargetScan Predicted Conserved microRNA Targets

Link: http://www.targetscan.org/cgi-bin/targetscan/vert_70/targetscan.cgi?mirg=hsa-miR-4728-5p
Set type: microRNA
Association: target gene-microRNA associations predicted using conserved miRNA seed sequences
Measurement: association by computational motif search

Genes (508):
DHX35, KCNIP1, SEC22B, FGD1, BMP1, ZCCHC8, NSD2, TAF10, AHDC1, GPRC5A, USP31, PIK3R6, CNNM1, COPZ2, XRCC6, MICOS10-NBL1, ATF7, FURIN, PPP1R9B, ZNF385A, PSMD10, TGFBR3L, NLGN3, COL1A1, FIBCD1,
CIC, NBL1, DLGAP4, VAMP1, ABCE1, CCL25, NOX1, MBOAT2, PFDN1, OSBPL5, STIP1, ZNF384, GPATCH4, ADAMTSL1, TMUB2, DNAJB2, PPT2, SCN4B, KIF17, SLC35A2, ICAM1, NR2C2AP, TNS2, PML, ADGRA2,
STK16, RTN3, ZDHHC22, GNAT1, ERI3, PNP, DLX3, PTPRJ, BTBD6, GFOD2, AP2A1, LRRC4B, NALF2, RELT, UBE2Q1, ELK1, SUFU, DRG2, NIPBL, SF3B3, LURAP1, RAB11B, PDXP, IGFBP5, SMG6,
AGAP2, PHF13, NFASC, FOSB, ZNF76, GPX3, RNF38, DOK4, CXCR5, COL11A2, DNAJC30, PA2G4, ARL5A, PTMS, VAMP2, ST3GAL1, CTDNEP1, FBXO10, IL2RG, SUSD6, APLN, PAQR4, VSIR, NOS3, ZSCAN30,
SMARCD1, ATP1B2, SMARCA5, CPNE5, SHC1, CAMK2B, PITPNM3, ZDHHC18, DMWD, FBRS, TAP1, TMBIM1, MEF2D, TET3, GDI1, ABLIM1, NID1, MMP19, PPIL6, PCGF1, SYNGR1, CDK16, CHST1, ZFAND5, TIMP3,
DDX54, PADI1, KIF5A, ZBTB4, NYNRIN, DHRS11, AGBL5, SURF4, PMM2, KRT80, FKBP10, VAPB, NACC1, LRP8, MAPK8IP3, C2CD2L, MAFF, GRN, CIMAP1D, NCDN, ERF, YBX2, LENG8, SHISA9, ANKRD40,
FXR2, POLR1G, SRL, GRIK5, HOXB5, BSN, NR1H2, LDLRAD3, KMT2D, UQCC1, ITGA3, SLC12A4, MYRF, STX1B, RAP1GAP, SREBF2, SPIRE2, FAM131B, CHRM1, PTPN3, TRAPPC14, UQCRB, ANGEL1, TIMM17B, ESPN,
COXFA4L2, GSK3A, E2F2, FOXJ2, IFFO2, CDC42EP2, BCAM, PRMT1, FOXP4, MAP4, COQ8B, SYNGAP1, ZNF710, SV2A, SEMA6B, SAMD4A, IKZF4, LRRC52, SYP, FNIP1, B3GAT3, PRRT2, RARG, TTLL12, BRPF1,
NUDT16L1, LASP1, GGCX, SRRM2, SLC2A3, PRPH2, PCIF1, CLIP2, SORBS1, PPP2R1A, C2orf68, CNOT3, KCTD12, USP13, SRRM3, CSNK1G1, SPEG, ALPL, CFL1, NDRG1, DPP9, DUSP2, RTL8B, ST8SIA2, SLC17A5,
DPYSL5, GADD45B, CENPO, KIF2C, THTPA, MAP1A, ZNF275, CYP21A2, DUSP4, SRCIN1, KCNK15, AIF1L, RNF222, HNRNPUL2, AP1S1, ETV5, CHRNE, NKX6-3, KMT5C, UBTF, JPH4, CYP26B1, XAB2, TNKS, WNT1,
SEPTIN3, TMEM151A, PPM1L, H1-10, SMG5, RAVER1, CRTC1, CYTH4, ARHGEF40, TPPP3, DDX3X, TEKTL1, GPRC5B, FGF7, GRK2, C16orf82, MARVELD1, LORICRIN, PGAM1, SLC22A23, CALCR, STARD3, DEDD, CD300LG, SRRM5,
ARFGAP2, EPHB3, EFNA3, TMEM94, CLSTN1, TMEM250, ELOVL1, USF2, ELF3, SEPTIN9, UBR4, FKBP8, IMPA2, GPR37L1, FLT1, KIFC2, MSI1, VAMP4, NPTXR, RCE1, DES, FOXO4, KDM6B, TRIM3, CNIH2,
GIPC1, TTC39A, RBFOX2, VPS37C, HOXB6, PHYHIP, NPTX1, OAF, STARD10, MYO1F, ZBTB7B, DERL3, NAV1, KIF1C, KPNA6, SZRD1, TOMM40, POLR2F, FBXO46, SCARA3, PTPA, KIF21B, LMX1B, ABHD2, CDC42EP4,
NFIX, NCOA5, CBX6, FOXM1, PKD1, GRIN1, MNT, KCNQ4, TTYH2, SOX12, MYO10, MBD6, UNC5C, LRCH4, AAK1, PCDHGA8, PCDHGA1, PCDHGA3, PCDHGB6, PCDHGB4, PCDHGB5, PCDHGB2, PCDHGA2, PCDHGC3, PCDHGB1,
PCDHGC5, PCDHGA11, PCDHGA12, TDRKH, PCDHGA10, PCDHGA4, PCDHGA5, RNF44, PCDHGA7, PCDHGA6, PCDHGA9, PCDHGC4, PCDHGB3, CBX2, CTXN1, PCDHGB7, SLC29A4, MARK4, TYRO3, NXPE3, PDE1B, LRFN1, VAT1, MOB2, TCF7,
PPDPF, KCNJ11, FRAT1, FHDC1, BSDC1, PAGR1, SCNM1, TNFAIP8L2-SCNM1, FLJ45513, AP3S2, CBL, ARPIN-AP3S2, PAPOLG, LRP4, ST3GAL4, CADM3, HPCAL4, TSPAN18, GIGYF2, SCRT1, CBX5, FADS2, PADI2, TTBK1, IQSEC2,
TBC1D5, RBMS1, FRS2, ALX4, ZFX, ANKRD52, GRINA, SMAD3, SPRYD3, KALRN, DPP6, NHERF2, HIC2, MAML3, CAMKK1, STIMATE, NDST1, KLF13, FIMP1, UNK, ALAD, NECTIN1, MARK2, PCNX3, HTT,
HMGCLL1, EML6, CSRNP3, SLC30A3, ADCYAP1R1, HIPK2, NMNAT2, CACFD1, TSPAN14, TBC1D13, LMTK3, PRKACA, DAPK2, DUSP7, CNOT6L, EIF4H, FZD7, ADGRL1, DPF1, DLG3, TINAGL1, VPS37D, ATXN1L, PSD4, DDX6,
ARC, FOSL2, ANKRD13B, C6orf89, LDLRAP1, PACS1, WDTC1, NTN1, NEUROD2, ZNF512B, CACNB1, C19orf47, ASIC1, CCND2, FAM20A, INKA2, GPD1, MTMR3, COL4A4, RIMS3, ZNF609, HNRNPU, IRS1, FMN1, ZBTB47,
CYB5R5, KCNA6, DSEL, POU2F1, MAPT, SLC38A12, SRRM4, LRTOMT, TNRC6B, SH3TC2, SLC6A6, CNP, ZDHHC8, PRELP, CCDC9B, KSR2, ADCY1, TMEM184B, BAZ2A, RC3H1, UBN2, RND2, BCL2L11, RIMS4, SHISA7,
C10orf105, MAP3K3, STUM, IGF2BP1, CACNA1E, SRGAP3, SLC35E2B, MEX3A
